GO term: plastid thylakoid membrane
Species: Arabidopsis thaliana
Database: Gene Ontology annotations
Description: The lipid bilayer membrane of any thylakoid within a plastid.
Identifier: GO:0055035
Parent terms: is a plastid membrane; is a thylakoid membrane; part of plastid thylakoid
Child terms with annotated genes: chloroplast thylakoid membrane (441); stromal side of plastid thylakoid membrane (6)
Aspect: cellular component
Further genes annotated only to more specific terms: 437
Evidence codes: IBA biological aspect of ancestor; IDA direct assay

Genes annotated directly (7):
- DRT112 (Cupredoxin superfamily protein): located in, IDA PMID:23802992
- CcdA (cytochrome c biogenesis protein family): is active in, IBA | located in, IDA PMID:15159384
- AT4G11910 (STAY-GREEN-like protein): located in, IDA PMID:24719469
- PLSP1 (plastidic type i signal peptidase 1): located in, IDA PMID:23802992
- CDF1: located in, IDA PMID:24151298
- FC2: located in, IDA PMID:11602264
- PSBO1 (PS II oxygen-evolving complex 1): located in, IDA PMID:23802992
